Organism: Sus scrofa
Source: Gene Ontology annotations
Aspect: molecular function
Evidence codes: IBA biological aspect of ancestor; IEA electronic annotation

Genes annotated directly (1):
- SCAF1 (SR-related CTD associated factor 1): enables, IBA; IEA

Genes annotated directly: enables, IEA (6):
- BRD4 (bromodomain containing 4)
- LOC102165761 (heterogeneous nuclear ribonucleoprotein U)
- PCIF1 (phosphorylated CTD interacting factor 1)
- RPRD1A (regulation of nuclear pre-mRNA domain containing 1A)
- RPRD1B (regulation of nuclear pre-mRNA domain containing 1B)
- RPRD2 (regulation of nuclear pre-mRNA domain containing 2)

Further genes annotated to more specific terms (4):
- SCAF8 (SR-related CTD associated factor 8)
- RTF1 (RTF1 homolog, Paf1/RNA polymerase II complex component)
- LEO1 (LEO1 homolog, Paf1/RNA polymerase II complex component)
- SCAF4 (SR-related CTD associated factor 4)

GO term: RNA polymerase II C-terminal domain binding
Binding to the C-terminal domain (CTD) of the largest subunit of RNA polymerase II. The CTD is comprised of repeats of a heptapeptide with the consensus sequence YSPTSPS. The number of repeats varies with the species and a minimum number of repeats is required for RNAP II function.
Identifier: GO:0099122
Synonyms: RNAP II C-terminal binding
Parent terms: is a RNA polymerase II complex binding
Child terms with annotated genes: RNA polymerase II C-terminal domain phosphoserine binding (5)
